# MP_ABNORMAL_SKELETAL_MUSCLE_CELL_GLUCOSE_UPTAKE

Organism: Mus musculus
Source: MSigDB 2026.2.Mm, Mammalian Phenotype Ontology

anomaly in the ability of any skeletal muscle cells to take in glucose

Members (34):
Foxk2, Slc13a5, Tlr4, Pik3r1, Ank2, Akt2, Cebpb, Abhd6, Kcna3, Prkaa1, Txnip, Prkca, Col5a3, Prkab2, Inpp5k, Cbl, Abcc9, Ceacam2, Pparg, Enho, Slc2a4, C2cd5, Tbc1d4, Cpt1c, Ppp1r3c,
Arfgef3, Cebpa, Lipe, Rtn2, Ppp1r3a, Ins2, Slc27a1, Prkaa2, Cd36

Exact source: MP:0031617
